GO term: MHC class I peptide loading complex
Species: Homo sapiens
Database: Gene Ontology annotations
Description: A large, multisubunit complex which consists of the MHC class I-beta 2 microglobulin dimer, the transporter associated with antigen presentation (TAP), tapasin (an MHC-encoded membrane protein), the chaperone calreticulin and the thiol oxidoreductase ERp57. Functions in the assembly of peptides with newly synthesized MHC class I molecules.
Identifier: GO:0042824
Synonyms: peptide-loading complex
Parent terms: is a membrane protein complex; is a endoplasmic reticulum protein-containing complex; part of endoplasmic reticulum membrane
Child terms with annotated genes: TAP complex (2); Tapasin-ERp57 complex (2)
Aspect: cellular component
Evidence codes: IBA biological aspect of ancestor; IDA direct assay; IEA electronic annotation; ISS sequence or structural similarity; NAS non-traceable author statement

Genes annotated directly (8):
- B2M (beta-2-microglobulin): part of, IDA PMID:21263072; IDA PMID:35948544
- CALR (calreticulin): part of, IDA PMID:21263072; IDA PMID:35948544; IEA; ISS PMID:11825569
- HLA-A (major histocompatibility complex, class I, A): part of, IDA PMID:21263072; IDA PMID:35948544
- PDIA3 (protein disulfide isomerase family A member 3): part of, IDA PMID:17947644; IDA PMID:21263072; IDA PMID:35948544
- TAP1 (transporter 1, ATP binding cassette subfamily B member): part of, IDA PMID:17947644; IDA PMID:35948544; IBA
- TAP2 (transporter 2, ATP binding cassette subfamily B member): part of, IDA PMID:17947644; IDA PMID:35948544; IBA
- TAPBP (TAP binding protein): part of, NAS PMID:12788224; IDA PMID:17947644; IDA PMID:21263072; IDA PMID:35948544; 1 more
- TAPBPL (TAP binding protein like): part of, IBA
